Disease: nonsyndromic deafness
Species: Mus musculus
Database: Rat Genome Database disease ontology annotations
Description: An auditory system disease that is associated with permanent hearing loss caused by damage to structures in the inner ear and/or the middle ear, which is not associated with other signs and symptoms.
Identifier: DOID:0050563
Synonyms: isolated deafness; Nonsyndromic Hearing Impairment; Nonsyndromic Hearing Loss; nonsyndromic hearing loss and deafness; undifferentiated deafness
Parent terms: is a Deafness
Child terms with annotated genes: autosomal dominant nonsyndromic deafness (73); autosomal recessive nonsyndromic deafness (108); X-linked nonsyndromic deafness (9); drug-induced hearing loss (6); Nonsyndromic Deafness, Modifier 1 (1)
Evidence codes: IAGP association of genotype and phenotype; ISO sequence orthology

Genes annotated directly (38):
- Actg1 (actin, gamma, cytoplasmic 1): ISO from ClinVar PMID:13680526
- Adamts1 (ADAM metallopeptidase with thrombospondin type 1 motif 1): ISO from ClinVar
- Cabp2 (calcium binding protein 2): ISO from ClinVar PMID:24033266
- Ccdc50 (coiled-coil domain containing 50): ISO from ClinVar PMID:24033266
- Cdh23 (cadherin related 23 (otocadherin)): ISO from ClinVar PMID:17850630
- Cgn (cingulin): ISO from ClinVar PMID:25741868
- Cldn9 (claudin 9): ISO from ClinVar PMID:25741868
- Col11a2 (collagen, type XI, alpha 2): ISO from ClinVar PMID:25741868
- Dcdc2a (doublecortin domain containing 2a): ISO from ClinVar PMID:25601850
- Dmxl2 (Dmx-like 2): ISO from ClinVar PMID:25741868
- Gas2 (growth arrest specific 2): ISO from ClinVar
- Gipc3 (GIPC PDZ domain containing family, member 3): ISO from ClinVar PMID:25741868
- Gjb2 (gap junction protein, beta 2): ISO from ClinVar PMID:10049954; ISO from ClinVar PMID:23826813
- Gjb3 (gap junction protein, beta 3): ISO from ClinVar PMID:25741868
- Gjb6 (gap junction protein, beta 6): ISO from ClinVar PMID:25741868
- Kcnq4 (potassium voltage-gated channel, subfamily Q, member 4): ISO from ClinVar PMID:10025409
- Lars2 (leucyl-tRNA synthetase, mitochondrial): ISO from ClinVar PMID:23541342
- Loxhd1 (lipoxygenase homology domains 1): ISO from ClinVar PMID:19732867; ISO from ClinVar PMID:24033266
- Met (met proto-oncogene, receptor tyrosine kinase): ISO from ClinVar PMID:25941349
- Mitf (melanogenesis associated transcription factor): ISO from ClinVar PMID:20127975
- Mpdz (multiple PDZ domain crumbs cell polarity complex component): ISO from ClinVar PMID:28492532
- Msx1 (msh homeobox 1): ISO from CTD PMID:27356075
- Myo15a (myosin XVA): ISO from ClinVar PMID:16199547
- Myo6 (myosin VI): ISO from ClinVar PMID:12687499
- Myo7a (myosin VIIA): ISO from ClinVar PMID:10094549
- Otoa (otoancorin): ISO from ClinVar PMID:24033266
- Otof (otoferlin): ISO from ClinVar PMID:10903124
- Otogl (otogelin-like): ISO from ClinVar PMID:16199547
- Pcdh15 (protocadherin 15): ISO from ClinVar PMID:25741868
- Pou3f4 (POU domain, class 3, transcription factor 4): ISO from ClinVar PMID:24033266
- Strc (stereocilin): ISO from ClinVar PMID:22147502
- Syne4 (spectrin repeat containing, nuclear envelope family member 4): ISO from ClinVar PMID:23348741
- Tbc1d24 (TBC1 domain family, member 24): ISO PMID:26371875
- Tgfa (transforming growth factor alpha): ISO from CTD PMID:27356075
- Tgfb3 (transforming growth factor, beta 3): ISO from CTD PMID:27356075
- Tmc1 (transmembrane channel-like gene family 1): ISO from ClinVar PMID:16134132; ISO from ClinVar PMID:16287143; ISO from ClinVar PMID:18616530
- Tmprss3 (transmembrane protease, serine 3): ISO from ClinVar PMID:11907649
- Ush2a (usherin): ISO PMID:23767834

Genes annotated directly: IAGP from MouseDO (4):
- Alg10 (ALG10 alpha-1,2-glucosyltransferase)
- Klc2 (kinesin light chain 2)
- Wfs1 (wolframin ER transmembrane glycoprotein)
- Ppip5k2 (diphosphoinositol pentakisphosphate kinase 2)

Further genes annotated to more specific terms (141):
Abcc1, Adcy1, Adgrv1, Afg2b, Aifm1, Atoh1, Atp11a, Atp2b2, Atp6v1b1, Bdp1, Bsnd, Camk2a, Camk2b, Cat, Cd164, Cdc14a, Ceacam16, Cep135, Cib2, Cldn14, Clic5, Clrn2, Coasy, Coch, Col11a1,
Col4a6, Coq8a, Cryl1, Crym, Diablo, Diaph1, Diaph3, Dspp, Dysf, Ecscr, Eif4ebp3, Elmod3, Epha10, Eps8, Eps8l2, Espn, Esrp1, Esrrb, Eya4, Fmn1, Foxi1, Gab1, Gjb4, Gm17455, Gpr156,
Gprasp2, Gpsm2, Grap, Greb1l, Grhl2, Grxcr1, Grxcr2, Gsdme, Gsk3b, H1f4, Hgf, Homer2, Ildr1, Kars1, Kcnj10, Kifbp, Kitl, Lhfpl5, Lmna, Lmx1a, Map1b, Marveld2, Mcm2, Mettl13, Minar2,
Mir96, Mpzl2, Msrb3, mt-Tl1, Myh14, Myh9, Myo1a, Myo3a, Nars2, Nlrp3, Osbpl2, Otog, P2rx2, Pax3, Pde1c, Pdzd7, Pi4kb, Pjvk, Pkhd1l1, Pls1, Pnpt1, Pou4f3, Prps1, Ptprq, Rab33a,
Rai1, Rdx, Rest, Ripor2, Ror1, S1pr2, Scd3, Serpinb6a, Sirt3, Six1, Slc12a2, Slc17a8, Slc26a4, Slc26a5, Slc44a4, Slc52a2, Smpx, Spns2, Stx4a, Tecta, Thoc1, Tjp2, Tmem132e, Tmem43, Tmie,
Tmtc4, Tnc, Togaram2, Tomt, Tprn, Trio, Triobp, Trmu, Trpv4, Trrap, Tspear, Ush1c, Ush1g, Usp48, Wbp2, Whrn
